Gene set: conduct disorder
Species: Homo sapiens
Database: Harmonizome dataset DISEASES Experimental Gene-Disease Association Evidence Scores
Description: A specific developmental disorder marked by a pattern of repetitive behavior wherein the rights of others or social norms are violated. (Human Disease Ontology, DOID_12995)
Set type: disease
Association: gene-disease associations by integrating evidence from experimental studies
Measurement: genetic association by data aggregation from genome-wide association and other genetic association studies

Genes (13):
- C1QTNF7 (C1q and TNF related 7)
- FAT3 (FAT atypical cadherin 3)
- RBM26 (RNA binding motif protein 26)
- PDE10A (phosphodiesterase 10A)
- ARHGAP22 (Rho GTPase activating protein 22)
- SELPLG (selectin P ligand)
- TOX2 (TOX high mobility group box family member 2)
- ERCC4 (ERCC excision repair 4, endonuclease catalytic subunit)
- NOAZFP (nucleolar atypical zinc finger)
- SLC7A2 (solute carrier family 7 member 2)
- GATAD2B (GATA zinc finger domain containing 2B)
- CC2D2A (coiled-coil and C2 domain containing 2A)
- NBAS (NBAS subunit of NRZ tethering complex)
